microRNA set: positive regulation of the force of heart contraction by epinephrine-norepinephrine (GO:0001997)
Species: Mus musculus
Database: miEAA, GO Annotations indirect mature

microRNAs (14):
mmu-miR-1187, mmu-miR-1198-5p, mmu-miR-129-5p, mmu-miR-133a-3p, mmu-miR-1897-5p, mmu-miR-466a-5p, mmu-miR-466d-5p, mmu-miR-466e-5p, mmu-miR-466i-5p, mmu-miR-466k, mmu-miR-466l-5p, mmu-miR-466p-5p, mmu-miR-511-3p, mmu-miR-511-5p
